Gene list: PPARG-related familial partial lipodystrophy ORPHA:79083
Species: Homo sapiens
Database: Enrichr library Orphanet Augmented 2021
Set type: genes associated with a disease
Resource: http://www.orphadata.org/

Genes (101):
PHLDA2, HRCT1, PPARG, ARL14, PAQR5, TGM2, PPIC, EMP1, ADGRG6, LGALS3, AC112229, LTBR, S100A16, ANXA2, SPSB1, ME1, CFB, ADAM9, ZBTB45P2, PXDC1, ANKRD29, EPAS1, ANXA4, ARHGEF28, PTGR1,
ASPH, GPR39, GPRC5A, MOCOS, LAMA3, CARD10, MYO1C, NQO1, KLF5, PAPSS2, AC091492, SH3RF2, ERRFI1, ABCC3, COXFA4L3, SPATS2L, FOXQ1, CAV2, GATA6, MGST1, FAM114A1, SRPX2, RNF128, AREG, SDC4,
GNG12, SH2D4A, MAOA, GJB2, MET, F3, LPIN3, CCDC68, STARD13, HRH1, NRP1, EPS8, UACA, P4HA2, NPAS2, CLDN23, LAMB3, SGMS2, CAV1, ITPRIPL2, PRRG1, HOXA13, CIDEC, LMNA, SPR,
TMEM51, PSORS1C1, MLPH, EGFR, ITGA2, TBX3, SLC41A2, CTSL, SEPTIN10, AVPI1, BCAR3, TINAGL1, KITLG, FERMT1, TM4SF1, AKR1B10, PROCR, MYOF, GLP2R, MYO1E, PDE8A, NCEH1, AIFM2, ATP8B1, SOWAHC,
MGLL
